GO term: protein K48-linked deubiquitination
Species: Gallus gallus
Database: Gene Ontology annotations
Description: A protein deubiquitination process in which a K48-linked ubiquitin chain, i.e. a polymer of ubiquitin formed by linkages between lysine residues at position 48 of the ubiquitin monomers, is removed from a protein.
Identifier: GO:0071108
Parent terms: is a protein deubiquitination
Aspect: biological process
Evidence codes: IEA electronic annotation; ISS sequence or structural similarity

Genes annotated directly (3):
- BAP1 (BRCA1 associated protein 1): involved in, IEA; ISS
- USP37 (ubiquitin specific peptidase 37): involved in, IEA; ISS
- YOD1 (YOD1 deubiquitinase): involved in, IEA; ISS

Genes annotated directly: involved in, IEA (14):
USP8, OTUD4, USP25, USP20, OTUD7B, USP33, TNFAIP3, VCPIP1, MINDY3, USP14, MINDY4, USP5, OTUB1, MINDY4B
